membrane protein dislocase activity
Sus scrofa, Gene Ontology annotations

The activity of removing a protein from a membrane, by binding to a transmembrane helical fragment of a tail-anchored protein and releasing it from the the hydrophobic region of one or both lipid bilayers. The reaction is driven by ATP hydrolysis.

Identifier: GO:0140567
Parent terms: is a protein carrier activity; is a ATP-dependent activity
Aspect: molecular function
Evidence codes: IBA biological aspect of ancestor; IEA electronic annotation

Genes annotated directly (3):
- ATP13A1 (ATPase 13A1): enables, IBA; IEA
- PEX1 (peroxisomal biogenesis factor 1): enables, IEA
- PEX6 (peroxisomal biogenesis factor 6): enables, IEA
